# vitamin D-dependent rickets type 2A

Organism: Rattus norvegicus
Source: Alliance of Genome Resources disease annotations
Evidence codes: IEA electronic annotation; IMP mutant phenotype

A vitamin D-dependent rickets that is characterized by abnormally high levels of calcitriol and that has material basis in mutation in the gene encoding the vitamin D receptor (VDR) on chromosome 12q.

Associated genes (1):
- Vdr (vitamin D receptor): implicated, IMP PMID:32231239; IMP (Vdr<em2Thka>) PMID:32231239; IMP (Vdr<em1Thka>) PMID:32231239 | implicated via orthology, IEA based on VDR (Hsa)

Identifier: DOID:0080884
Synonyms: generalized resistance to 1,25-dihydroxyvitamin D; HVDRR; hypocalcemic vitamin D-resistant rickets; PDDR IIA; Pseudovitamin D-Deficiency, Type IIA; rickets-alopecia syndrome
Parent terms: is a autosomal recessive disease; is a vitamin D-dependent rickets
